# KPNA6

Organism: Homo sapiens
Source: miEAA, NPInter mature

microRNAs (58):
- hsa-miR-1193
- hsa-miR-1231
- hsa-miR-1248
- hsa-miR-1297
- hsa-miR-149-3p
- hsa-miR-181a-2-3p
- hsa-miR-18a-3p
- hsa-miR-18b-3p
- hsa-miR-197-3p
- hsa-miR-199a-3p
- hsa-miR-199b-3p
- hsa-miR-19a-3p
- hsa-miR-19b-1-5p
- hsa-miR-2114-3p
- hsa-miR-221-3p
- hsa-miR-224-3p
- hsa-miR-26a-2-3p
- hsa-miR-26b-3p
- hsa-miR-300
- hsa-miR-30a-3p
- hsa-miR-30b-3p
- hsa-miR-30c-1-3p
- hsa-miR-30d-3p
- hsa-miR-30e-3p
- hsa-miR-3129-5p
- hsa-miR-3143
- hsa-miR-3167
- hsa-miR-3185
- hsa-miR-3202
- hsa-miR-331-3p
- hsa-miR-374c-5p
- hsa-miR-378a-3p
- hsa-miR-378a-5p
- hsa-miR-378b
- hsa-miR-378c
- hsa-miR-378d
- hsa-miR-378e
- hsa-miR-378f
- hsa-miR-378h
- hsa-miR-378i
- hsa-miR-381-3p
- hsa-miR-410-3p
- hsa-miR-422a
- hsa-miR-425-3p
- hsa-miR-4288
- hsa-miR-4465
- hsa-miR-450b-3p
- hsa-miR-4735-3p
- hsa-miR-512-3p
- hsa-miR-607
- hsa-miR-615-3p
- hsa-miR-632
- hsa-miR-654-3p
- hsa-miR-655-3p
- hsa-miR-767-3p
- hsa-miR-769-3p
- hsa-miR-876-3p
- hsa-miR-877-3p
